Gene set: 3-beta-hydroxysteroid dehydrogenase deficiency
Species: Homo sapiens
Database: Enrichr library Rare Diseases AutoRIF ARCHS4 Predictions
Set type: genes associated with a disease
Resource: https://amp.pharm.mssm.edu/geneshot/

Genes (200):
SLC7A7, LDLR, SOAT1, HLA-A, TLR1, RGN, ENPEP, HNF4G, MYO7A, C1RL, DGAT1, CUBN, PAGE4, ERVV-2, STEAP4, ERICH4, CYP11A1, CCN3, CYB561A3, SULT2A1, FABP6, DPP4, MAPK13, CASP4, CYP17A1,
PSG1, GATA6, TMEM236, SLC39A5, SP100, H6PD, NR5A2, TAP1, AVPR1A, ASB4, ABCA1, EPHX1, RNF128, MEP1A, ADAM12, BTNL8, SECTM1, SLC16A9, SERPINA5, GH2, PSG3, HLA-E, MVP, SLC51B, PGF,
TXNIP, SLC40A1, PLD1, ALDH3A2, KCNQ1, PSG11, NR5A1, FDX1, UGT2A3, TPD52L1, CSH2, PSG9, CSH1, SLC23A2, MGAM, ITGA1, PCNX1, RBP2, TRPM6, GBA3, ACSL5, PAPPA, PTPRH, GRAMD1B, LILRA2,
ECHDC2, RARRES2, TMIGD1, APOL6, PSG6, DHCR24, PSG4, CYP4F3, DTX3L, SPTLC3, KCNK3, C4B, SLC46A3, SLC7A9, CGB8, CPO, CFLAR, FMO5, SLC35F5, INHA, SULT1A2, SIGLEC11, SLC47A1, KCNJ5, ALAS1,
TRPV6, C2CD2, CIMIP2B, ADGRG7, HPGD, NRK, COBLL1, ERVW-1, TNFSF10, ACE2, EPHX2, MEP1B, ZNF275, SLC8B1, APOC3, ERN1, PLA2G12B, FDXR, CYP19A1, B2M, MR1, MAP3K15, HSD3B2, PLB1, PRAP1,
TMEM82, FYB1, PLEKHG6, FOSL2, CLRN3, GNRHR, ISM2, MTTP, PDGFD, PSG8, CCDC69, FOXO4, SVEP1, C7, STAR, POR, GASK1B, SELENOP, GNS, APOBEC1, MLKL, FABP2, HSD17B11, GGT5, APOA4,
PAPPA2, PBLD, LPGAT1, MOGAT2, CYP3A5, AOC1, TNXA, SCARB1, TBX3, GBP2, CYP21A2, NR1H4, TNFRSF1A, PEG3, STAT6, CREB3L3, CYP11B1, AS3MT, RNF149, AOX1, SLC15A1, GSTA1, ABCC3, AADAC, ANGPT4,
IL10RB, PSD4, BTN3A1, CYP4F2, IRF1, HTRA4, C4A, MC2R, PAPSS2, CYP21A1P, TGFBR3, TOR1AIP2, CSHL1, GPR78, UNC5CL, ACOX1, CGB3, B4GALT1, LRG1, SLC16A4, RBM47, LYVE1, PSG7, MAP3K5, AGFG2
